CTC1 (Homo sapiens): relations recorded in curated interaction databases

CTC1 interacts with APPBP2 (IntAct/BioGRID) [PMID 25416956]; ARIH1 (BioGRID) [PMID 27565346]; ATG7 (BioGRID) [PMID 33961781]; BRCA1 (IntAct/BioGRID) [PMID 29656893]; BRD7 (BioGRID) [PMID 30940648]; BSND (BioGRID) [PMID 33961781]; CACNG5 (IntAct/BioGRID) [PMID 28514442, 33961781]; CD6 (BioGRID) [PMID 33961781]; CDC34 (BioGRID) [PMID 33961781]; CHIA (BioGRID) [PMID 33961781]; CIB2 (BioGRID) [PMID 33961781]; CLEC11A (BioGRID) [PMID 33961781]; CNPY2 (IntAct/BioGRID) [PMID 28514442, 33961781]; CUL4A (BioGRID) [PMID 30945288]; DDOST (BioGRID) [PMID 35271311]; DNAJA2 (BioGRID) [PMID 33961781]; DNAJC7 (IntAct/BioGRID) [PMID 28514442, 33961781]; EIF1AD (BioGRID) [PMID 33961781]; FAXC (BioGRID) [PMID 33961781]; FKBP5 (BioGRID) [PMID 35271311]; GMNN (IntAct/BioGRID) [PMID 28514442, 33961781]; KCTD17 (IntAct/BioGRID) [PMID 26186194, 28514442, 33961781]; KHDRBS2 (IntAct/BioGRID) [PMID 28514442, 33961781]; KIF24 (BioGRID) [PMID 33961781]; KRT40 (BioGRID) [PMID 33961781].
CTC1 interacts with LDAF1 (BioGRID) [PMID 33961781]; LTBP2 (BioGRID) [PMID 33961781]; LZTS2 (IntAct/BioGRID) [PMID 28514442, 33961781]; MRFAP1L1 (BioGRID) [PMID 33961781]; NELL2 (IntAct/BioGRID) [PMID 28514442, 33961781]; PNMA2 (BioGRID) [PMID 33961781]; POT1 (IntAct/DIP) [PMID 22763445]; PPP4R1L (BioGRID) [PMID 33961781]; PRICKLE4 (BioGRID) [PMID 33961781]; PTGES3 (BioGRID) [PMID 33961781]; RIF1 (IntAct/BioGRID) [PMID 30021884]; SF3B3 (BioGRID) [PMID 33961781]; SHARPIN (BioGRID) [PMID 33961781]; SHLD1 (BioGRID) [PMID 30022158, 35027730]; SOHLH1 (BioGRID) [PMID 33961781]; STN1 (IntAct/DIP/BioGRID) [PMID 19854130, 22763445, 26186194, 28514442, 33961781]; STT3B (BioGRID) [PMID 35271311]; TEN1 (IntAct/DIP/BioGRID) [PMID 19854130, 22763445, 28514442, 33961781]; TFAP4 (IntAct/BioGRID) [PMID 28514442, 33961781]; TFPT (BioGRID) [PMID 33961781]; TOP3B (BioGRID) [PMID 35748872]; TP53BP1 (IntAct/BioGRID) [PMID 29656893]; TPP1 (IntAct/DIP/BioGRID) [PMID 22763445, 25172512]; TRIM25 (BioGRID) [PMID 29117863]; TRIM52 (BioGRID) [PMID 33961781].
CTC1 interacts with UBE2R2 (BioGRID) [PMID 33961781]; UBXN6 (BioGRID) [PMID 33961781]; USP15 (BioGRID) [PMID 33961781]; USP4 (BioGRID) [PMID 33961781]; VWC2L (BioGRID) [PMID 33961781]; ZNF764 (BioGRID) [PMID 33961781]; ZNRD2 (BioGRID) [PMID 33961781].
CTC1 is in a complex with STN1 (IntAct/CORUM) [PMID 14681455, 19854130]; TEN1 (IntAct/CORUM) [PMID 14681455, 19854130].